Organism: Mus musculus
Source: miEAA, GO Annotations indirect mature

microRNAs (4):
mmu-miR-23a-3p mmu-miR-27a-3p mmu-miR-376b-3p mmu-miR-467a-5p

microRNA set: B cell receptor apoptotic signaling pathway (GO:1990117)
